Organism: Mus musculus
Source: Alliance of Genome Resources curated wild-type expression
Aspect: anatomical structure

Genes expressed here (9):
- Zfhx3 (zinc finger homeobox 3): (TS20, RNA in situ) PMID:35175194
- Nrp2 (neuropilin 2): (TS20, RNA in situ) PMID:35175194
- Mapt (microtubule-associated protein tau): (TS22, RNA in situ) PMID:35175194; (TS20, RNA in situ) PMID:35175194
- Stmn2 (stathmin-like 2): (TS20, RNA in situ) PMID:35175194
- Tubb3 (tubulin, beta 3 class III): (TS22, RNA in situ) PMID:35175194; (TS20, RNA in situ) PMID:35175194
- Dcx (doublecortin): (TS20, RNA in situ) PMID:35175194
- Ebf1 (early B cell factor 1): (TS22, RNA in situ) PMID:35175194
- Ina (internexin neuronal intermediate filament protein, alpha): (TS20, RNA in situ) PMID:35175194
- Mpped2 (metallophosphoesterase domain containing 2): (TS20, RNA in situ) PMID:35175194

Structure: medial ganglionic eminence marginal zone
Identifier: EMAPA:38308
Parent terms: is a ganglionic eminence marginal zone; part of medial ganglionic eminence
